Organism: Dictyostelium discoideum
Source: Gene Ontology annotations
Aspect: molecular function
Evidence codes: IBA biological aspect of ancestor; IDA direct assay; IEA electronic annotation; ISS sequence or structural similarity

Genes annotated directly (2):
- DDB_G0279015 (hypothetical protein): enables, IDA PMID:29740415; IEA; IBA
- srr (serine racemase): enables, IDA PMID:32474107; IEA; ISS

GO term: D-serine ammonia-lyase activity
Catalysis of the reaction: D-serine = pyruvate + NH4+.
Identifier: GO:0008721
Parent terms: is a ammonia-lyase activity
